# Monooxygenases, nad(p)h as one donor (OXRPMON)

Organism: Drosophila melanogaster
Source: FlyBase gene groups

Members (5):
- Fmo-2 (Flavin-containing monooxygenase 2)
- Fmo-1 (Flavin-containing monooxygenase 1)
- Mical (Molecule interacting with CasL)
- Nos (Nitric oxide synthase)
- cn (cinnabar)

Identifier: FBgg0001045
Parent terms: subgroup of Monooxygenases (MOOX)
